benzaldehyde dehydrogenase (NAD+) activity
Macaca mulatta, Gene Ontology annotations

Catalysis of the reaction: benzaldehyde + NAD+ + H2O = benzoate + NADH + H+.

Identifier: GO:0018479
Parent terms: is a aldehyde dehydrogenase (NAD+) activity
Aspect: molecular function
Evidence codes: IBA biological aspect of ancestor; IEA electronic annotation

Genes annotated directly (4):
- ADH4 (alcohol dehydrogenase 4 (class II), pi polypeptide): enables, IEA
- ALDH1A1 (aldehyde dehydrogenase 1 family member A1): enables, IBA
- ALDH1B1 (aldehyde dehydrogenase 1 family member B1): enables, IEA
- ALDH3A1 (aldehyde dehydrogenase 3 family member A1): enables, IEA
